Organism: Sus scrofa
Source: Gene Ontology annotations
Aspect: biological process
Evidence codes: IEA electronic annotation

Genes annotated directly (3):
- TOP2A (DNA topoisomerase II alpha): involved in, IEA
- ERN2 (endoplasmic reticulum to nucleus signaling 2): involved in, IEA
- DFFB (DNA fragmentation factor subunit beta): involved in, IEA

GO term: apoptotic chromosome condensation
The compaction of chromatin during apoptosis.
Identifier: GO:0030263
Synonyms: pyknosis
Parent terms: is a chromosome condensation; part of apoptotic nuclear changes
